Connexin, conserved site
Homo sapiens, Harmonizome dataset InterPro Predicted Protein Domain Annotations

Link: https://www.ebi.ac.uk/interpro/entry/IPR017990
Set type: protein domain
Association: protein-protein domain associations by sequence similarity to domain signatures
Measurement: association by computational motif search

Genes (20):
- GJA8 (gap junction protein alpha 8)
- GJD2 (gap junction protein delta 2)
- GJA3 (gap junction protein alpha 3)
- GJB3 (gap junction protein beta 3)
- GJB1 (gap junction protein beta 1)
- GJC2 (gap junction protein gamma 2)
- GJD4 (gap junction protein delta 4)
- GJA4 (gap junction protein alpha 4)
- GJA9 (gap junction protein alpha 9)
- GJA5 (gap junction protein alpha 5)
- GJD3 (gap junction protein delta 3)
- GJC3 (gap junction protein gamma 3)
- GJB6 (gap junction protein beta 6)
- GJC1 (gap junction protein gamma 1)
- GJB5 (gap junction protein beta 5)
- GJA10 (gap junction protein alpha 10)
- GJB2 (gap junction protein beta 2)
- GJB7 (gap junction protein beta 7)
- GJB4 (gap junction protein beta 4)
- GJA1 (gap junction protein alpha 1)
